# TRAF2-GSTP1 complex

Organism: Macaca mulatta
Source: Gene Ontology annotations
Aspect: cellular component
Evidence codes: IEA electronic annotation

A protein complex comprising tumor necrosis factor (TNF) receptor-associated factor 2 (TRAF2) and glutathione S-transferase pi 1 (GSTP1). This complex is thought to disrupt the TNF signaling cascade, thus down-regulating inflammatory responses.

Genes annotated directly (2):
- TRAF2 (TNF receptor associated factor 2): part of, IEA
- GSTP1 (glutathione S-transferase pi 1): part of, IEA

Identifier: GO:0097057
Parent terms: is a protein-containing complex
